autosomal dominant nonsyndromic deafness 36
Rattus norvegicus, Rat Genome Database disease ontology annotations

An autosomal dominant nonsyndromic deafness that is characterized by postlingual onset with flat or gently downsloping audioprofiles and has material basis in mutation in the TMC1 gene on chromosome 9q21.

Identifier: DOID:0110563
Synonyms: autosomal dominant deafness 36; autosomal dominant nonsyndromic hearing loss 36; DFNA36
Parent terms: is a autosomal dominant nonsyndromic deafness
Evidence codes: ISO sequence orthology; ISS sequence or structural similarity

Genes annotated directly (2):
- Tmc1 (transmembrane channel-like 1): ISO from CTD; ISO from OMIM; ISO from ClinVar PMID:11850618; 1 more
- Ush2a (usherin): ISO from ClinVar
